Organism: Homo sapiens
Source: Harmonizome dataset GO Biological Process Annotations 2015
Set type: biological process

Genes (130):
ACE ACTA2 ACTC1 ACVRL1 ADM ADORA2A ADRA1A ADRA1B ADRA1D ADRB1 ADRB2 ADRB3 AGT AGTR1 AGTR2 ANGPT1 APOE ARHGAP35 ATG5 AVP AVPR1A AZU1 BBS2 BDKRB2 C3AR1
CALCA CAV1 CDC42 CFTR CHD7 COL4A3 CTNNBIP1 CXCL10 CXCL12 CXCR2 CYB5R3 DLL4 DRD1 DRD5 E2F4 EDN1 EDN2 EDN3 EDNRA EDNRB ELN EPB41 EPO F5 FGFBP3
FLI1 FOXC1 FOXC2 GCH1 GCLC GCLM GJA5 GPX1 GUCY1A1 GUCY1B1 HBB HCN4 HEG1 HOXB2 HRH1 HTR1A HTR1B HTR1D HTR2A HTR2B HTR7 ITGA1 ITGB1BP1 KCNJ8 KEL
KNG1 MANF MEOX2 MKKS MTHFR MYL2 MYLK3 MYOF NFE2 NOS3 NPPA NPPB NPPC NPR1 NPY NTS OLR1 P2RX1 P2RX4 PDE2A PDE3A PIK3C2A PLN PLOD3 PTPRJ
RAMP2 RAP1GDS1 RCAN1 RNLS RPS6KA2 SERPINF2 SERPING1 SGCD SGCG SGCZ SLC6A4 SLC8A1 SLIT2 SOD1 SOD2 SRC STAT1 TACR1 TACR2 TBC1D8 TBX20 TEK TJP1 TNNI3 TRDN
TRPM4 UCN UTS2R XCL2 YES1

Set: circulatory system process
A organ system process carried out by any of the organs or tissues of the circulatory system. The circulatory system is an organ system that moves extracellular fluids to and from tissue within a multicellular organism. (Gene Ontology, GO_0003013)
Link: http://amigo.geneontology.org/amigo/term/GO:0003013
